Organism: Homo sapiens
Source: ChEA3 tissue library, prostate
Content: genes co-expressed with the factor in samples of this tissue

Co-expressed genes (299):
SWAP70, CRIM1, SERTAD2, MYOF, FGD6, PDE8A, OSMR, UGCG, OTUD4, ZSWIM6, ELK3, WAPL, PATL1, MAP4K5, RASAL2, AGFG1, PTPN14, EID3, GPRC5A, WWC2, CLCF1, ANKRD33B, SCAF4, ETS1, TRIO,
LMO7, GPAT3, PPTC7, SLK, SCRN1, NCEH1, SMAD3, LHFPL2, SSH1, ZC3H12C, VEZF1, DOCK5, CSNK2A2, SOS2, PTPN12, RBMS2, NHS, ZBTB38, IQGAP1, AFAP1, TMOD3, ARHGAP21, ARSJ, GAREM1, FGF2,
AXL, FNDC3B, NPC1, OSBPL3, MTRR, NIPBL, ARHGAP5, MED13, SYNJ2, MYO1B, PTPRE, PCGF5, STAMBPL1, PPP4R1, FMNL2, SUSD1, UGDH, CCSER2, PHLDB2, ITGA2, SAV1, TPM4, HTATIP2, CLIP4, CCNYL1,
DST, PRTFDC1, PALM2AKAP2, SPRED2, ANXA2, UBASH3B, PTBP3, NCOA3, GRAMD1B, ERLIN1, ANO6, PARD3, GNA13, DPY19L1, MET, LATS2, ICE1, MED14, HIVEP2, PDZD8, ARHGAP42, CELF2, SLFN12, CBL, ITGB1P1,
BIRC3, C3orf52, KIRREL1, RNMT, IFNA20P, CCNJ, PNMA2, ELF1, TXNRD1, CREB5, CFL2, GCLM, LYN, CHST15, TP53BP2, NCOA7, PIK3CA, CHUK, NOC3L, HRH1, USP44, HMG20A, AIFM2, SEPTIN10, NR3C1,
CD44, CAPN2, ITCH, GLS, CPNE8, RP11-640B6.1, ESYT2, SLC36A4, MBNL1, BTG4, FBXO30, AMOTL2, HEATR5A, CCDC88A, GCNT3, BRWD3, ADAM9, TNFRSF21, CCDC6, PAX9, CCDC82, MTCL1, BMAL1, SLC6A6, MAN2A1,
CAB39, FBXO34, SIK3, COXFA4L3, ENTPD7, TIAM1, C11orf86, SGPL1, METTL4, TIPARP, SLC15A4, N4BP1, WWTR1, POGLUT3, RP11-1113L8.6, R3HCC1L, CDIN1, SMOX, APBB2, MBIP, DOCK11, TRIP12, ELF4, ICAM1, CNTNAP1,
L3MBTL4, TRAM2, ACSL4, SQOR, MAPK6P3, NNMT, PLIN2, STK17A, NAV2, SFMBT2, CEACAM1, PLS1, RPL31P11, RAB31, IL15RA, TRAPPC10, NOP56P3, CCDC68, NRIP1, LUZP1, ANXA1, RCOR1, CHMP1B, DOCK9, OR7E7P,
PPP4R4, KIFC3, PVR, SH3RF2, RP11-62J1.3, EGFR, IFIT5, AC009237.17, AC009238.7, RNF169, BACE2, TNFRSF1A, SH3KBP1, RP11-686D22.3, PLEKHA8, MYBL1, EPG5, ERBIN, LAMA1, SHC1, HORMAD2, LYST, BACH2, RP11-385D13.1, PAK1,
SRGAP1, SERPINB8, SDR42E1, EFR3A, TFCP2, PIP5K1A, ATP5MFP6, EXOC6B, BACH1, SPAG9, IGFBPL1, EPS8, KCTD9, ARFGEF2, DAW1, WFDC13, RFX7, IRAK2, RAI14, MOB1A, PAPOLG, CLDN1, MYO3A, TMX1, ROCK2,
SGPP2, AHR, CDCP1, PROSER2, FRMD6, MALL, SNX9, ETV6, LMO3, AP3B1, SIRT1, CYLD, TJP2, AKR1E2, SMCO2, NUMB, PPARD, TAF4B, IL6ST, CEMIP2, ATP13A3, KBTBD2, OR2H2, NFE2L2, RBBP8,
ASXL2, INO80, ZSCAN12P1, CD55, BCAT1, GNG12, TGIF1, ASAP1, C1GALT1, ABLIM1, NIN, SP1, TAB2, BEND7, TACSTD2, DYNC1H1, MYL12A, NTN4, ANKRD36C, CAVIN4, ERAP1, IL7, KPNA4, HMSD

Transcription factor: TEAD1 (TEA domain transcription factor 1)
